Organism: Homo sapiens
Source: DoRothEA, low-confidence levels D and E
Confidence scale: A (highest, curated) to E (lowest, predicted from motifs or co-expression)

Confidence E, positive mode of regulation (535):
DESI2, GCC2, BAZ2B, ANGEL2, CEP44, TMTC3, EVI5, MED13, TAB3, FANCM, LATS1, ARFGEF1, ZNF570, STRN, UBN2, MINDY2, RC3H2, DNAJB14, ATP2C1, FBXL4, EXD2, PCMTD2, PDCL, WDR41, ZFP30,
TMX1, STAG2, UBXN2B, PIGX, INSIG2, GNPNAT1, KRABD5, ZNF569, FBXL17, LRRC58, NCOA2, CD2AP, ZNF678, ELMOD2, KLHDC10, CPNE3, TRUB1, ZNF24, POLR2M, LIN54, ATP7A, KPNA5, DCUN1D1, DPY19L4, ATF7IP,
REST, RBM41, TMEM68, MIER1, TRAPPC6B, ZNF616, PPIG, OBI1, STAM, RYK, SLC35A5, MAP3K7, SAMTOR, PIK3CA, CEP57L1, MZT1, MIGA1, BICRAL, SP4, INTS2, TMEM106B, ATF2, GIT2, LZTFL1, USF3,
PHF14, GTPBP10, ZNF354C, LIG4, IREB2, SCRN3, PTPN4, EEA1, TLK1, JRKL, ICE2, SETDB2, TBC1D8B, ZBTB33, ITGAV, FAM199X, PCMTD1, BPTF, CFAP418, GNA13, CEP135, RAB3GAP2, ZNF780A, LMBR1, SCAF11,
TMEM64, TRIP11, PREPL, DZIP3, HP1BP3, SLC30A4, SYNRG, WDFY3, ADNP, SNX13, IBTK, WDR44, APPBP2, SMG1, CHIC1, SLC30A6, AFTPH, WASHC4, EPS15, ARMC10, RNF111, CENPQ, CEP170, KLHL8, GALC,
ANKRD12, RBSN, EFCAB14, SMIM13, SPIN4, ACTR6, ZMYM1, TASOR, STAM2, RNF38, CEP97, ZBTB37, TOGARAM1, HERC4, EIF2AK2, HCFC2, CLDN12, ZNF585A, SNRNP48, ZFP14, RAB33B, PGGT1B, CETN3, SLC35F5, TMEM167A,
DENR, ZDHHC20, UHMK1, XIAP, TTC21B, PUS7L, ATM, ZHX1, BROX, TCAIM, INPP5F, MIER3, CHML, RSF1, RB1, RPAP2, WASL, ITSN2, ANKRD26, QSER1, TRPM7, CDC40, SCOC, USO1, LRP6,
METTL4, TENT4B, METTL15, NADK2, TBL1XR1, KIDINS220, PUM1, BMI1, PALS1, PPP4R2, BRD10, TTC33, RSBN1L, DIPK2A, ERCC4, SMAD2, PCNX4, HLTF, KATNAL1, ZNF41, ARID4A, BIRC2, SNAPC3, FOXN2, ZMYM4,
USP28, PPIP5K2, CCDC186, MAN1A2, ITPRID2, VPS13C, CSNK1G3, ZNF25, THAP6, PHIP, COG6, PTAR1, KLHL9, FBXL3, NSD3, ALG10B, CGGBP1, CASP8AP2, LNPK, ATP11B, CLOCK, TRIM23, TRMT1L, RMI1, MBLAC2,
SPOPL, SLC25A30, UEVLD, PUM2, GABPA, SKIC3, RUFY2, GMFB, PKN2, BTBD7, BMPR2, ZYG11B, ZNF623, ZBTB1, MED23, SOCS4, KRIT1, AGGF1, PCM1, VEZT, RAP2A, BBS10, ARHGAP5, VCPIP1, ARFIP1,
SCYL3, BIVM, C5orf24, ATAD1, C10orf88, APOOL, CEP162, PARP11, RAB22A, SCAMP1, RRM2B, FBXO30, HS2ST1, TCF12, SP3, SIRT1, RBBP9, SLF2, CSRNP3, EXOC1, SOS1, PHF6, ELF2, N4BP2, FAR1,
CREB1, SPRED1, CTDSPL2, NHLRC2, RBM18, NBN, SMAD5, TMX3, BAG4, NIPBL, MAT2B, SLC33A1, BDP1, ZSCAN12, NEK7, ESCO1, SNX6, SOCS6, DCP2, DCK, HDIP1, DUSP19, CDK13, SEC22B, MTAP,
STX7, ZC3H11A, SECISBP2L, PYGO1, ZNF568, SPAST, UBXN7, MON2, SLC25A40, ATRX, NSUN3, ATG12, ZZZ3, LRCH3, SUCO, PUS10, ZBTB44, MOSMO, CDC42BPA, RHOT1, YIPF4, TRIQK, GMCL1, ZC2HC1A, YIPF6,
ZNF654, DNAL1, RASSF9, ZNF644, SUPT20H, THUMPD1, NF1, GNAQ, STXBP3, SNX14, WBP4, RO60, MOSPD2, ZDHHC21, RSBN1, NFAT5, LCOR, UBE3A, ATG4C, THAP5, PARG, PURA, KIF3A, TBC1D23, CDKL5,
LNPEP, ETAA1, MEAF6, STYX, DLG1, CUL5, ZMYND11, HEATR5A, CNIH1, CASD1, LTN1, HPS3, GPBP1L1, EPM2AIP1, LCA5, ZNF197, AKAP10, MAP3K2, WDR48, POLK, ZNF674, HELZ, CHM, XPO7, ZNF253,
IGIP, FRS2, ATF7, BLOC1S5, ZNF12, PLA2G12A, SMARCAD1, ARSK, KIAA1586, TNRC6B, ASXL2, FPGT, LYRM7, KANSL1L, SACM1L, SGPP1, MANEA, APPL1, ZNF280D, PHC3, FER, PRRC1, GOLM2, AASDHPPT, MINDY3,
ZNF507, FSD1L, ACAP2, GTF2A1, FAM171B, ACBD5, CMTR2, RAB11FIP2, ZDHHC17, EFCAB7, HOOK3, C2CD5, NSL1, GXYLT1, RPGRIP1L, SLC25A46, CEPT1, ARL6IP6, RFC1, DCPH1, AP5M1, AKAP11, ZNF260, ADD3, RASA1,
CREBL2, HAUS3, CD47, RAB18, SLC9A6, TAOK1, DNAJC13, TSLIG2, ARHGAP12, DCAF10, LYSMD3, PURB, YTHDF3, SYNJ1, PPM1A, FAM149B1, HECTD2, BBX, UBA3, RBAK, VPS41, PDCD6IP, CCDC126, KIAA0586, ZNF680,
IKZF5, RNF146, ANKIB1, SUDS3, EXOC5, CYP39A1, PRKCI, LCORL, ZNHIT6, ANKRD46, WDFY1, CCPG1, USP33, OXR1, RFX7, RCN2, KLHL28, DCAF17, MOB1B, ETNK1, PSMD5, LMBRD2, MAPK9, NEDD1, SMAD4,
KRCC1, CCP110, SRPK2, RAB14, RPE, ZNF510, TMEM267, ZFYVE16, CERT1, CUL4B, BET1, GULP1, ANKRD50, MTREX, NAPEPLD, DBT, ERCC6, CLCC1, JKAMP, PANK3, SUGT1, GOPC, ABCB10, OPHN1, EDEM3,
TNPO1, GPR180, LANCL1, GPALPP1, RIMOC1, RAB30, ZNF148, TMEM161B, CRBN, PPIL4, BKGD, PAPOLG, KBTBD3, RALGAPA1, NAA30, FAM8A1, MIB1, ABRAXAS1, CEP295, SMC6, TBC1D5, SGMS1, APAF1, CHD9, RABL3,
CNOT6, MTX3, C5orf15, SIKE1, NAB1, CILK1, PDS5A, ATF1, ERBIN, ZNF322

Transcription factor: ZBTB41 (zinc finger and BTB domain containing 41)
